Set: Ganglioside GD1b (d18:0/23:0)
Species: Homo sapiens
Database: Harmonizome dataset HMDB Metabolites of Enzymes
Link: http://www.hmdb.ca/metabolites/HMDB11816
Set type: metabolite
Association: protein-metabolite associations by manual literature curation
Measurement: association by literature curation

Genes (39):
- B3GALT5 (beta-1,3-galactosyltransferase 5)
- B3GNT5 (UDP-GlcNAc:betaGal beta-1,3-N-acetylglucosaminyltransferase 5)
- CD1A (CD1a molecule)
- CD1B (CD1b molecule)
- CD1C (CD1c molecule)
- CD1D (CD1d molecule)
- CD1E (CD1e molecule)
- CPTP (ceramide-1-phosphate transfer protein)
- GBA2 (glucosylceramidase beta 2)
- GBGT1 (globoside alpha-1,3-N-acetylgalactosaminyltransferase 1 (FORS blood group))
- GLTP (glycolipid transfer protein)
- GLTPD2 (glycolipid transfer protein domain containing 2)
- GM2A (ganglioside GM2 activator)
- GPAA1 (glycosylphosphatidylinositol anchor attachment 1)
- LBP (lipopolysaccharide binding protein)
- NPC2 (NPC intracellular cholesterol transporter 2)
- PIGA (phosphatidylinositol glycan anchor biosynthesis class A)
- PIGB (phosphatidylinositol glycan anchor biosynthesis class B)
- PIGC (phosphatidylinositol glycan anchor biosynthesis class C)
- PIGF (phosphatidylinositol glycan anchor biosynthesis class F)
- PIGG (phosphatidylinositol glycan anchor biosynthesis class G (EMM blood group))
- PIGH (phosphatidylinositol glycan anchor biosynthesis class H)
- PIGK (phosphatidylinositol glycan anchor biosynthesis class K)
- PIGL (phosphatidylinositol glycan anchor biosynthesis class L)
- PIGM (phosphatidylinositol glycan anchor biosynthesis class M)
- PIGN (phosphatidylinositol glycan anchor biosynthesis class N)
- PIGO (phosphatidylinositol glycan anchor biosynthesis class O)
- PIGP (phosphatidylinositol glycan anchor biosynthesis class P)
- PIGQ (phosphatidylinositol glycan anchor biosynthesis class Q)
- PIGS (phosphatidylinositol glycan anchor biosynthesis class S)
- PIGT (phosphatidylinositol glycan anchor biosynthesis class T)
- PIGU (phosphatidylinositol glycan anchor biosynthesis class U)
- PIGV (phosphatidylinositol glycan anchor biosynthesis class V)
- PIGW (phosphatidylinositol glycan anchor biosynthesis class W)
- PIGX (phosphatidylinositol glycan anchor biosynthesis class X)
- PIGY (phosphatidylinositol glycan anchor biosynthesis class Y)
- PIGZ (phosphatidylinositol glycan anchor biosynthesis class Z (Gwada blood group))
- PLEKHA8 (pleckstrin homology domain containing A8)
- PLEKHA8P1 (pleckstrin homology domain containing A8 pseudogene 1)
